GO term: regulation of T cell apoptotic process
Species: Rattus norvegicus
Database: Gene Ontology annotations
Description: Any process that modulates the occurrence or rate of T cell death by apoptotic process.
Identifier: GO:0070232
Synonyms: regulation of programmed cell death of T cells by apoptosis; regulation of T lymphocyte apoptosis; regulation of T-cell apoptosis; regulation of T-lymphocyte apoptosis
Parent terms: is a regulation of lymphocyte apoptotic process
Regulates: regulates T cell apoptotic process
Child terms with annotated genes: negative regulation of T cell apoptotic process (24); positive regulation of T cell apoptotic process (16); regulation of activation-induced cell death of T cells (7); regulation of activated T cell autonomous cell death (1); regulation of thymocyte apoptotic process (17); regulation of activated CD8-positive, alpha-beta T cell apoptotic process (3)
Aspect: biological process
Evidence codes: IEA electronic annotation; ISO sequence orthology; ISS sequence or structural similarity

Genes annotated directly (4):
- Gimap8 (GTPase, IMAP family member 8): acts upstream of or within, ISO
- Jak3 (Janus kinase 3): involved in, ISS; ISO
- Lgals3 (galectin 3): involved in, ISO
- Prkd2 (protein kinase D2): involved in, IEA; ISO

Shown not to apply (1):
Cd274

Further genes annotated to more specific terms (39):
Ada, Adam8, Arg2, Bbc3, Blm, Bmp4, Casp8, Ccl5, Cd27, Cd274, Cd47, Dock8, Efna1, Fadd, Gpam, Hif1a, Icam1, Ido1, Il7r, Lgals5, Nfkbid, Pdcd7, Perp, Pip, Prkcq,
Ptcra, Rag1, Ripk3, Rorc, Siglec1, Slc46a2, St3gal1, Tgfb2, Tnfrsf4, Tp53, Tsc22d3, Vhl, Wnt5a, Zc3h8
